Organism: Homo sapiens
Source: Enrichr library Rare Diseases AutoRIF ARCHS4 Predictions
Set type: genes associated with a disease
Resource: https://amp.pharm.mssm.edu/geneshot/

Genes (200):
LCP1, FGR, PIK3AP1, TRIM25, STAT6, HK3, APOBR, GBP2, GMIP, LILRB4, PARP14, HLA-E, PSAP, TNIP1, IL6R, LRRC25, PLEKHO2, TICAM1, STXBP2, TNFRSF14, EFHD2, AOAH, OGFR, SLAMF7, NCF1B,
TYMP, VAV1, ADGRE5, HLA-B, THEMIS2, OSCAR, C3AR1, ADA2, LCP2, NOD2, NPL, IRF1, MYO9B, FMNL1, AMPD3, SIRPB2, LILRA2, IL17RA, IFNGR2, RNF19B, PLBD1, APOL6, LILRB1, RHOG, HCK,
PRKCD, TNFRSF1B, SPI1, TREM1, CD274, MYO1G, VSIR, APOBEC3A, LILRA6, RASSF5, CSF2RB, LACTB, SAMHD1, LSP1, ALOX5, MX2, WAS, CD68, MS4A7, SIRPB1, CD4, DOCK2, IFI30, ARRB2, NCF1,
SQOR, BCL3, PLAUR, IL10RA, FCGR2C, CD53, CYTH1, IRF9, CFP, PFKFB3, ARHGAP27, GPSM3, SLC11A1, TYROBP, CXCL16, NADK, PTAFR, C5AR1, NCF1C, SIRPA, SIGLEC9, STX11, RELB, RNF149, CCRL2,
ICAM1, CCR5, ADAM8, ADORA2A, HELZ2, TMEM127, LITAF, EVI2B, FPR2, EMILIN2, FCER1G, NFKB2, NCF2, DHX58, SOCS3, HCLS1, LILRA1, DDX60L, ELL, GPR132, HLA-A, ZC3H12A, RIN3, NINJ1, CYBB,
STK40, CYTH4, ELF4, FGL2, LYN, TAP1, CTSZ, TLR2, CLEC7A, SLC43A2, LILRA3, TCIRG1, NAMPT, TOM1, PLCB2, ITGAM, AP5B1, MAN2B1, ARHGAP30, ITGAX, NFAM1, MGAT1, SIGLEC1, FPR1, CASP4,
LGALS9, ARAP1, NFKB1, UNC93B1, MPEG1, LILRA5, CD14, PPP1R18, AQP9, SBNO2, PIK3R5, TRAF1, SMAP2, CEBPB, IGSF6, WIPF1, TLR4, CFLAR, TLR1, TNFAIP2, PTPRE, SIGLEC14, EHD1, ACSL1, CLEC4E,
LAPTM5, GRN, GPR84, SOD2, FCGR2B, LILRB2, SLC15A3, CTSS, CD300LB, FCGRT, ADGRE2, TBXAS1, SUSD6, MYO1F, IL1RN, VASP, TNFAIP8, CCR1, LILRB3, PILRA, CHST15, CASP5, IRF5, SECTM1, TLR8

Set: Hyperimmunoglobulinemia D syndrome (HIDS)
